Intestinal Obstruction Co-Occurrent And Due To Decreased Peristalsis
Homo sapiens, Harmonizome dataset DisGeNET Gene-Disease Associations

Link: https://www.disgenet.org/browser/0/1/0/C4019039
Set type: disease
Association: gene-disease associations curated from genetic association studies
Measurement: genetic association by data aggregation from genome-wide association and other genetic association studies

Genes (9):
- CXCL1 (C-X-C motif chemokine ligand 1)
- ERAS (ES cell expressed Ras)
- GPS2 (G protein pathway suppressor 2)
- HRAS (HRas proto-oncogene, GTPase)
- IL6 (interleukin 6)
- NID1 (nidogen 1)
- SST (somatostatin)
- TAPBP (TAP binding protein)
- TWIST1 (twist family bHLH transcription factor 1)
